Disease: GENITOURINARY AND/OR BRAIN MALFORMATION SYNDROME
Species: Rattus norvegicus
Database: Rat Genome Database disease ontology annotations
Description: A disease characterized by variable genitourinary anomalies, including disorders of sex differentiation, and brain abnormalities ranging from agenesis of the corpus callosum to anencephaly.
Identifier: DOID:9006721
Synonyms: GUBS; PPP1R12A-RELATED CONDITION
Parent terms: is a Urogenital Abnormalities; is a Nervous System Malformations
Evidence codes: ISO sequence orthology

Genes annotated directly (1):
- Ppp1r12a (protein phosphatase 1, regulatory subunit 12A): ISO from OMIM; ISO from ClinVar PMID:16199547
